Curated Gene Ontology annotations of one organism
Evidence codes: EXP inferred from experiment

cyanuric acid amidohydrolase activity (molecular function, GO:0018753)
- Psed_3188 (Cyanuric acid amidohydrolase): enables, EXP PMID:28235873

Organism: Pseudonocardia benzenivorans CB1190
